Gene list: Medial group of the dorsal thalamus
Species: Mus musculus
Database: Enrichr library Allen Brain Atlas
Set type: genes expressed above or below the brain average in a brain structure
Resource: http://www.brain-map.org/

Up-regulated or higher (301):
Abhd12b, Abhd16b, Acsl3, Adamts15, Adamts19, Adarb1, Adarb2, Adgra1, Adgrf1, Adra2b, Afap1, Agfg1, AIM1, Akr1e1, Amotl1, Amt, Anapc7, Ankrd34c, Arhgef5, Arid5b, Arl3, Atp10a, Atp11a, Avpi1, Axin2,
Bmal1, Bok, C11ORF88, C15ORF26, C17ORF74, C1ORF95, C2ORF88, C7ORF62, C9ORF142, Cacna1c, Cacna1g, Cacnb2, Cacng4, Cacng5, Camk2d, Cbln4, Ccdc134, Ccdc136, Cd3d, Cdan1, Cdhr4, Cdkl1, Cdkl5, Cenpi, Cenpk,
Chrna4, Chrnb2, Chst10, Chst8, Clmn, Cnksr3, Cntn4, Col12a1, Col25a1, Col2a1, Colec11, Cpne7, Crb1, Creg1, Ctnnb1, Ctnnbip1, Ctnnd1, Ctrc, Cxcl5, Cyld, Ddah1, Ddhd1, Cit, Dixdc1, Dpysl5,
Dsg3, Dus4l, Dync1li1, Egr4, Elf1, Elmo1, Eml1, Eml3, Endou, Epha1, Ero1b, Esyt2, Ets1, Fam20c, Far2, Fem1c, Fgf7, Fhdc1, Fign, Flnb, Fryl, Gabbr2, Gabra4, Gabrd, Galk2,
Galnt17, Gask1a, Gbx1, Gbx2, Gcat, Rgs16, Gdf11, Gjc1, Gkn2, Glipr2, Gpat2, Gpc1, Gpr12, Gpr151, Gpr153, Gpr4, Grid2ip, Grm1, Grm4, Gss, Gsto2, Gtf2ird1, Hip1r, Hjv, Hmmr,
Hook1, Hrh3, Iah1, Ifnb1, Igfbp5, Igfbp7, Inpp4b, Inpp5a, Irag1, Iyd, Kcna4, Kcnc2, Kcnip4, Kcnj12, Kcnj9, Kitl, Klf6, L1cam, Lef1, LHFP, LOC102288414, Lrp10, Lrrtm1, Lrtm2, Lsm6,
Ly6g6c, Lypd6, Maob, Map3k8, Gckr, Marco, Mcub, Mef2a, Mettl8, Mical2, Mif4gd, Mospd2, Mrps28, Myo1b, Ndc80, Necab1, Neurl2, Nfatc1, Nin, Nkd1, Nrip3, Nt5dc3, Ntng1, Ogg1, Oprm1,
Or14j1, Or4c3, Osbpl3, Osbpl5, Oxr1, Oxsr1, Pak1ip1, Pakap, Pamr1, Pappa2, Pcdha5, Pde7b, Pdp1, Phactr4, Phka2, Pik3c3, Pkmyt1, Plcb4, Plekha7, Plekhg1, Pmvk, Ppp2r5d, Ppp4r4, Prkcd, Prkch,
Prkg2, Prox1, Prr11, Pstpip1, Ptpn14, Ptpn3, Ptpn4, Rab37, Rab3c, Rad50, Ramp3, Rasl11a, Rbfox1, Rbm6, Rbms1, Rcsd1, Rest, Retreg1, Rhobtb3, Rhoc, Rims2, Rims3, Ripk4, Rora, Rreb1,
Rtl3, Samd5, Scai, Sdk2, Secisbp2l, Sema4g, Septin10, SERPINB4, Setbp1, Sh3d19, Shc1, Shc3, Shisa9, Shisal1, Slc17a8, Slc23a2, Slc29a1, SLC35E2B, Slitrk6, Smad2, Sntb1, Snx29, Snx31, Socs6, Spock3,
Sptlc2, Srgap1, St3gal4, St6galnac3, Stard6, Stxbp6, Sub1, Susd3, Syt9, Taf1, Tafa4, Tanc1, Tbck, Tbk1, Tcf7l2, Tdrd7, Tecta, Tektl1, Tent5d, Tgds, Tgfb1, Timp3, Tlk2, Tln2, Tlr9,
Tm4sf20, Tmem150a, Tmem236, Tnnt1, Tox, Tox3, Trpc3, Trpm6, Tspan14, Ttc19, Umodl1, Uros, Vangl1, Xrra1, Xylt2, Ybey, Zap70, Zbp1, Zdhhc22, Zfhx3, Zfp423, Zfp428, Zfp579, Zfp804a, Zic1,
Zmat4

Down-regulated or lower (300):
Abhd11, Abhd16a, Adam33, Adamtsl5, Adcy3, Adgrl2, Adra1a, Afdn, Aff4, Agtr1a, Alkbh5, Ano9, Aplnr, Apoa4, Aqp9, Arhgap22, Arnt2, Asphd2, Atp13a3, Atp2b4, B4galt6, Bach1, Bcl7b, Bdkrb1, Best2,
Brd8, C12ORF43, C17ORF62, Cabp7, Hpca, Cacna1h, Camk2g, Cavin2, Ccdc106, Cckar, Cd3e, Cdk2ap1, Cdkn2b, Cdkn2c, Chchd6, Chst15, Clip4, Cmtm3, Cmtm4, Col6a1, Cox17, Crhr1, Crtac1, Csk, Cygb,
Dhcr7, Dhrs7, Dkkl1, Dlg2, Dlx2, Dnajb12, Gpt, Dpf2, Dppa5a, Dpysl4, E2f3, Elmod1, Entpd6, Erap1, Erbb4, Erlin2, Etv3, Fbn1, Fbxo2, Fgl2, Fhl5, Flt1, Fosl2, Foxj3, Fundc1,
Fuz, Gad1, Gad2, Galk1, Galnt11, Gcgr, Ghsr, Gle1, Glis2, Gmfb, Gmppa, Gna15, Gnaz, Gng11, Gphn, Gpr37, Gpr84, Gpr85, Gse1, Gstm5, Guca1b, GZMH, Hcrtr1, Hes6, HLA-A,
Hmox1, Hpcal1, Hspa14, Htra1, Iapp, Ido1, Igf2bp3, Igsf3, Ilf2, Inhbc, Inpp5f, Irf9, Itfg1, Kcnc4, Kcnip1, Kcnk13, Kcnv2, KIAA0895, Kif23, Kifc1, L2hgdh, L3mbtl4, Lap3, Lefty1, Lhx4,
Lifr, Lman1, Lmo2, Lsm4, Lxn, Lysmd2, Mapre1, Mcm3ap, Mcrip2, Meis2, Melk, Mlc1, Mrps6, Msrb2, Mtf1, Mtf2, Mtfr1, Mthfd2, Muc6, N4bp2l1, Naa10, Ncr1, Ndufa8, Neto1, Nfia,
Nfxl1, Ngef, Nkiras2, Nptx1, Nrap, Nsa2, Numa1, Nutf2, Olfml2b, Otud6b, Oxa1l, P2ry1, P2ry12, Pabpc4, Papola, Parm1, Pax9, Pcdh7, Pcdha7, Pde11a, Pdgfd, Pdia3, Penk, Pfdn1, Pfkfb3,
Phactr1, Phldb1, Pif1, Pin4, Pipox, Pkia, Pkig, Pla2g10, Pla2g2c, Plaat3, Plcz1, Ppip5k2, Ppp1r7, Prelid3a, Prkci, Rax, Prmt9, Psenen, Psmd10, Ptprk, Pxn, Pycr3, Rabl3, Radil, Rapgef4,
Rasgef1c, Rbck1, Rbl1, Rbmx2, Rcan1, Reln, Rerg, Rhoq, Rnf128, Rnf139, Rnf213, Rpl35a, Rps12, Rps19, Rps20, Rragb, Rrp36, Ryr2, Samd4, Scamp3, Scg3, Sdcbp, Serpine1, Serpini1, Sf3b4,
Sgcd, Sgpp1, Shroom2, Sigmar1, Sinhcaf, Six1, Slc16a14, Slc16a4, Slc19a2, Slc22a13, Slc22a5, Slc26a6, Slc26a8, Slc27a2, Slc2a5, Slc32a1, Slc35b2, Slc35h1, Slc6a1, Slc9a5, Slc9a6, Snrnp27, Soat2, Socs5, Spns2,
Srgap3, Srpra, Ssbp2, Ssr1, Sstr3, Stc2, Stk40, Stn1, Syn3, Taf4b, Terf2ip, Tfap2a, Timm50, Tle3, Tmeff1, Tmem125, Tmem140, Tmem147, Tmem218, Tmtc1, Tnfrsf12a, Tnk2, Tnpo1, Tomm70a, Top2b,
Tor1b, Tpbg, Tpp1, Traf3ip3, Trappc2, Trappc2l, Trerf1, Trh, Tulp4, Ubash3b, Ube2v1, Ubxn8, Ugp2, Unc5a, Usp25, Vamp4, Vamp8, Vangl2, Vgll4, Washc1, Wdr18, Xk, Zfp202, Zfp24, Zg16
